Disease: central sleep apnea
Species: Drosophila melanogaster
Database: Alliance of Genome Resources disease annotations
Description: A sleep apnea that is characterized by a malfunction of the basic neurological controls for breathing rate and the failure to give the signal to inhale, causing the individual to miss one or more cycles of breathing.
Identifier: DOID:9220
Synonyms: central alveolar hypoventilation; central alveolar hypoventilations; Central Alveolar Hypoventilation Syndrome; Central Apnea; central apneas; Central Sleep Apneas
Parent terms: is a sleep apnea
Child terms with annotated genes: congenital central hypoventilation syndrome (5)
Evidence codes: IEA electronic annotation

Associated genes (2):
- Nos (Nitric oxide synthase): marker via orthology, IEA based on NOS3 (Hsa)
- TkR99D (Tachykinin-like receptor at 99D): implicated via orthology, IEA based on Tacr1 (Rno)

Further genes annotated to more specific terms (5):
- C15 (C15)
- lbe (ladybird early)
- lbl (ladybird late)
- Myo61F (Myosin 61F)
- PHDP (Putative homeodomain protein)
